Organism: Homo sapiens
Source: Harmonizome dataset HuGE Navigator Gene-Phenotype Associations
Set type: phenotype
Association: gene-phenotype associations by automated GWAS curation
Measurement: genetic association by text-mining

Genes (7):
C1QA, COMT, TTR, SLC6A4, C1QB, APOE, C1QC

Gene list: Amyloid Neuropathies, Familial
